Organism: Homo sapiens
Source: Harmonizome dataset GO Biological Process Annotations 2025
Set type: biological process
Association: gene-biological process associations from curated gene annotations
Measurement: association by literature curation

Genes (10):
NCKAP1L, ABCA7, F2RL1, ANO6, PLCG2, STAP1, RAB31, C3, APPL2, TREM2

Gene set: positive regulation of phagocytosis, engulfment
Any process that activates or increases the frequency, rate or extent of the internalization of bacteria, immune complexes and other particulate matter or of an apoptotic cell by phagocytosis. (Gene Ontology, GO_0060100)
Link: http://amigo.geneontology.org/amigo/term/GO:0060100
